serine-type endopeptidase inhibitor activity
Gallus gallus, Gene Ontology annotations

Binds to and stops, prevents or reduces the activity of a serine-type endopeptidase.

Identifier: GO:0004867
Parent terms: is a endopeptidase inhibitor activity
Aspect: molecular function
Evidence codes: IBA biological aspect of ancestor; IDA direct assay; IEA electronic annotation; TAS traceable author statement

Genes annotated directly (7):
- WFDC2 (WAP four-disulfide core domain 2): enables, IBA
- SPINK5 (serine peptidase inhibitor, Kazal type 5): enables, IDA PMID:13944692; TAS PMID:3571241; IEA
- P85000: enables, IDA PMID:19445959; IEA
- SPINK7 (serine peptidase inhibitor, Kazal type 7 (putative)): enables, IDA PMID:13944692; IDA PMID:3442603; IDA PMID:435257; IDA PMID:721826; 1 more
- HRG (histidine rich glycoprotein): enables, IBA
- SERPINI1 (serpin family I member 1): enables, IDA PMID:9442076; IEA; IBA
- LOC100859272 (WAP four-disulfide core domain protein 2-like): enables, IBA; IEA

Genes annotated directly: enables, IEA (62):
LOC101749216, FST, WFIKKN1, TMEFF1, SPOCK3, SPOCK1, SLCO5A1, FSTL3, A0A8V0Y5Z7, SPOCK2, TMEFF2, A0A8V0YII4, LOC769726, SLCO4C1, LOC101749628, ITIH5, COL7A1, ITIH2, CPAMD8, FSTL1, SLCO1B1, LOC424167, SLCO1B3, FSTL5, HTRA3,
FSTL4, ITIH3, FURIN, APLP2, SMOC1, SPARCL1, SPINT4, SLCO3A1, SPINK2, CRIM1, SLCO1C1, HTRA1, SLCO2A1, COL28A1, LOC416696, SPINK4, ITIH6, SPIA4, LOC107051508, SERPING1, KAZALD1, SLCO4A1, COL6A3, SMOC2, APP,
AGRN, RECK, SERPINE2, PAPLN, LOC121107687, A0A8V0YTE6, WFIKKN2, SPARC, CFI, SLCO2B1, SLCO1A2, IGFBP7

Genes annotated directly: enables, IEA; IBA (26):
- LOC101749502 (ovoinhibitor-like)
- SERPINF1 (serpin family F member 1)
- AMBP (alpha-1-microglobulin/bikunin precursor)
- SERPINH1 (serpin family H member 1)
- SERPINB5 (serpin family B member 5)
- SERPINB10A (serpin peptidase inhibitor, clade B (ovalbumin), member 10 A)
- SERPINB12 (serpin family B member 12)
- SPIA3 (serpin family A member 1)
- OVALX (ovalbumin-related protein X (SERPINB14C))
- SPIA9 (serpin family A member 1)
- SPINT1 (serine peptidase inhibitor, Kunitz type 1)
- SERPINA1 (serpin family A member 1)
- TFPI (tissue factor pathway inhibitor)
- TFPI2 (tissue factor pathway inhibitor 2)
- SERPIND1 (serpin family D member 1)
- SERPINB2 (serpin family B member 2)
- SPIA5 (serpin family A member 1)
- SERPINB1 (serpin family B member 1)
- SERPINB10B (serpin peptidase inhibitor, clade B (ovalbumin), member 10 B)
- OVALY (ovalbumin-related protein Y (SERPINB14B))
- SERPINA10 (serpin family A member 10)
- SERPINC1 (serpin family C member 1)
- AGT (angiotensinogen)
- LOC107049127 (serpin A3-4-like)
- SERPINE3 (serpin family E member 3)
- SERPINF2 (serpin family F member 2)

Shown not to apply (1):
- OVAL (ovalbumin (SERPINB14)): enables, IDA PMID:3442603; IDA PMID:8939987
